Organism: Dictyostelium discoideum
Source: Gene Ontology annotations
Aspect: biological process
Evidence codes: IDA direct assay; IGI genetic interaction; IMP mutant phenotype

Genes annotated directly (15):
- abpE-1 (actin binding protein E): acts upstream of or within, IMP PMID:20200225
- abpE-2 (actin binding protein E): acts upstream of or within, IMP PMID:20200225
- ChLim (LIM-type zinc finger-containing protein): involved in, IGI with limF PMID:15962002; IMP PMID:15962002
- DDB_G0288977 (IQGAP-related protein): acts upstream of or within, IMP PMID:30622175
- DDB_G0294557 (hypothetical protein): acts upstream of or within, IMP PMID:24807902
- drkD (DRK subfamily protein kinase): acts upstream of or within, IMP PMID:33763419
- lst8 (WD40 repeat-containing protein): involved in, IDA PMID:22266904
- ndkC-1 (NDP kinase): acts upstream of or within, IMP PMID:21991393
- ndkC-2 (NDP kinase): acts upstream of or within, IMP PMID:21991393
- paxB (hypothetical protein): acts upstream of or within, IMP PMID:21531871
- piaA (cytosolic regulator of adenylate cyclase): acts upstream of or within, IMP PMID:22266904
- pkbA (AKT family protein kinase): acts upstream of or within, IMP PMID:22266904
- proA (profilin I): involved in, IGI with proB PMID:10848626
- proB (profilin II): involved in, IGI with proA PMID:10848626
- rheb (Ras GTPase): acts upstream of or within, IMP PMID:22266904

GO term: negative regulation of phagocytosis
Any process that stops, prevents, or reduces the frequency, rate or extent of phagocytosis.
Identifier: GO:0050765
Synonyms: down regulation of phagocytosis; down-regulation of phagocytosis; downregulation of phagocytosis
Parent terms: is a negative regulation of endocytosis; is a regulation of phagocytosis
Regulates: negatively regulates phagocytosis
